# ARL14EP

Organism: Homo sapiens
Source: miEAA, NPInter mature

microRNAs (12):
hsa-miR-106a-3p hsa-miR-106b-3p hsa-miR-1298-5p hsa-miR-145-3p hsa-miR-20b-3p hsa-miR-382-5p hsa-miR-384 hsa-miR-5195-3p hsa-miR-519d-3p hsa-miR-526b-3p hsa-miR-6835-3p hsa-miR-93-3p
